COPI coating of Golgi vesicle
Homo sapiens, Gene Ontology annotations

The addition of COPI proteins and adaptor proteins to Golgi membranes during the formation of transport vesicles, forming a vesicle coat.

Identifier: GO:0048205
Synonyms: COPI coating of Golgi-derived vesicle
Parent terms: is a Golgi transport vesicle coating; part of COPI-coated vesicle budding
Aspect: biological process
Evidence codes: IBA biological aspect of ancestor; IDA direct assay; IEA electronic annotation; IMP mutant phenotype; TAS traceable author statement

Genes annotated directly (6):
- ARFGAP2 (ARF GTPase activating protein 2): involved in, IDA PMID:20858901; IDA PMID:22375848; IBA
- ARFGAP3 (ARF GTPase activating protein 3): involved in, IDA PMID:20858901; IBA; IEA
- GBF1 (golgi brefeldin A resistant guanine nucleotide exchange factor 1): involved in, IMP PMID:12047556; IMP PMID:17956946
- TMED10 (transmembrane p24 trafficking protein 10): involved in, TAS PMID:10761932
- TMED2 (transmembrane p24 trafficking protein 2): involved in, TAS PMID:10761932
- TMED9 (transmembrane p24 trafficking protein 9): involved in, IMP PMID:18287528; IBA
